Set: PMC6499919-supplementary Table 2.xlsx-UP - Plugin Simple Diffexp 9-Unnamed 4
Species: Homo sapiens
Database: Enrichr library Rummagene signatures
Study: PMC6499919
Set type: gene sets mined from supplementary tables of open-access papers
Resource: https://rummagene.com/

Labelled up (884):
AAAS, AAK1, AAR2, AATF, ABHD14A, ABHD14B, ABT1, ABTB3, ACAA2, ACOT8, ACTR1A, ACTR3, ACY1, ACYP2, ADAM8, ADI1, ADPGK, ADPRS, ADRM1, ADSL, AGA, AHSA1, AKR1B1, AKR1C1, AKR1C2,
AKR1C3, AKR1C4, AKT1S1, ALDH3B1, ALDOA, AMPD2, ANAPC16, ANAPC5, ANGPT2, ANKRD44, ANKZF1, ANPEP, ANXA11, ANXA6, AOAH, AP1G2, AP2M1, AP2S1, APEX1, APH1A, APLP2, APRT, ARF1, ARF3, ARF4,
ARFRP1, ARGLU1, ARHGAP25, ARHGAP9, ARHGEF1, ARHGEF2, ARL11, ARL6IP5, ARPC5, ARRB1, ASF1B, ASGR2, ASRGL1, ATAT1, ATG4B, ATP1A3, ATP5F1B, ATP5F1C, ATP5IF1, ATP5PB, ATP5PO, ATP6V0D1, ATP6V1B2, ATP6V1E1, ATP6V1G1,
ATXN10, B3GALT4, BAG6, BANF1, BATF, BCAP31, BCCIP, BECN1, BRD2, CACYBP, CAD, CAPN1, CARD19, CARS1, CASP1, CAT, CCAR2, CCDC124, CCDC159, CCDC59, CCND3, CCNDBP1, CCR3, CCT5, CCT6A,
CD160, CD164, CD27, CD2BP2, CD300A, CD300LF, CD3E, CD4, CD44, CD6, CD9, CDA, CDC20, CDC37, CDC42, CDC42EP1, CDC42SE1, CDC50A, CDS2, CEACAM21, CEACAM3, CEACAM4, CEBPD, CFDP1, CHIC2,
CHMP2A, CHMP4B, CHMP4BP1, CHST12, CISD1, CLASRP, CLEC4A, CLU, COA6, COPG1, COPS7B, COPS9, COQ8A, COQ9, COX17, CPQ, CRIP3, CRLF3, CSF3R, CSNK1D, CST7, CSTA, CTBS, CTSW, CWC15,
CWC25, CX3CR1, CXXC1, CYRIA, CYTH4, DAPP1, DBNL, DCAKD, DDA1, DDRGK1, DDX18, DDX28, DDX39B, DDX5, DDX50, DEDD2, DEF6, DENND10, DENND10P1, DENND1C, DENND2D, DGCR6, DGCR6L, DGUOK, DHPS,
DHX34, DLD, DNAJB9, DNAJC15, DNAJC17, DNAJC8, DNASE2, DOCK8, DPEP2, DPF2, DPM3, DPP7, DPY30, DRAP1, DUS2, DUSP23, DUSP3, DYNC1I2, DYNC1LI1, DYNLRB1, DYNLT1, EAPP, EHMT1, EID1, EIF2S2,
EIF3D, EIF3H, EIF3K, EIF3M, EIF4E, EIF4G1, EIF4G2, EIF5, EIF6, ELK3, ELMO1, ELMO3, ELOVL1, EMC6, EMG1, ENDOV, ENY2, EPHX2, EPS15L1, ERGIC3, EWSR1, EXOC7, EXOSC7, F11R, FANCD2,
FCER1A, FCER1G, FCRL6, FDFT1, FDPS, FERMT3, FKBP11, FLT3LG, FOXO1, FXN, FXYD5, GAB3, GABARAP, GALK1, GALM, GCHFR, GDI1, GLIPR2, GLOD4, GMIP, GMPR2, GNAS, GNG2, GNG5, GNG5B,
GNPTG, GON4L, GPHN, GPN2, GPR108, GPR171, GPSM3, GPX4, GPX7, GRM4, GRN, GRSF1, GSTK1, GSTO1, GTF2H5, GTF3C5, GZMB, GZMH, GZMK, H2AC4, H2AC8, H2AZ1, H2BC11, H2BC13, H3-3A,
H3-5, H3C13, H3C14, H3C15, H3C2, HACD4, HDAC1, HDLBP, HEATR4, HEXB, HGF, HIKESHI, HINT2, HK1, HLA-DRA, HMOX1, HNRNPA1, HNRNPA1L2, HNRNPA1L3, HNRNPF, HPN, HPSE, HRH2, HS1BP3, HSBP1,
HSH2D, HSPA1A, HSPB1, ICAM2, ID2, IER2, IER3IP1, IFI30, IFI35, IFNAR2, IFNGR1, IFNGR2, IFT27, IGFLR1, IKBKG, IL10RA, IL10RB, IL2RG, IL6R, IMP4, IMPDH1, INF2, IRF2, ISCU, ISG20,
IST1, ITGA5, ITGB7, ITM2B, ITPK1, JAK3, JARID2, KCNAB2, KGD4, KLF7, KLRB1, KLRG1, KMT2E, KRTCAP2, KRTCAP3, LAG3, LAMP2, LAMTOR1, LAPTM4A, LAPTM5, LAT2, LBH, LCP1, LDHB, LDOC1,
LEF1, LEPROTL1, LILRA1, LILRA2, LILRA3, LILRA4, LILRA6, LILRB1, LILRB2, LILRB5, LLPH, LMF2, LPAR5, LRMDA, LRRC25, LRRFIP1, LSM2, LSM4, LSM6, LST1, LTA4H, LTBR, LXN, LY6E, LY9,
LYRM2, LYZ, M6PR, MADD, MAEA, MAP1LC3A, MAP3K7CL, MAPKAPK3, MAX, MCRIP1, MDH1, MDP1, MECOM, MED20, MFSD1, MGAT1, MGLL, MGRN1, MICAL1, MICU1, MIEN1, MITD1, MMAB, MMP25, MORF4L1,
MPC1, MPG, MPHOSPH8, MPV17, MRFAP1, MRFAP1L1, MRPL10, MRPL11, MRPL12, MRPL14, MRPL16, MRPL17, MRPL20, MRPL22, MRPL27, MRPL37, MRPL38, MRPL40, MRPL41, MRPL44, MRPL49, MRPL51, MRPL53, MRPL54, MRPL57,
MRPL9, MRPS12, MRPS14, MRPS15, MRPS2, MRPS27, MSRB1, MT1X, MT2A, MTERF1, MTHFS, MX1, MX2, MXD1, MYL12A, MYL12B, MYL6, MYL9, MYO1F, MZT1, MZT2A, MZT2B, N4BP2L2, NAA20, NAA38,
NAIP, NAPA, NARF, NCF4, NCR3, NCSTN, NDE1, NDEL1, NDUFA10, NDUFA11, NDUFA12, NDUFA13, NDUFA7, NDUFAB1, NDUFB10, NDUFB4, NDUFB6, NDUFB9, NDUFS2, NDUFS3, NDUFV2, NEU1, NFATC1, NFYC, NHERF1,
NINJ1, NIT2, NLRP1, NME1-NME2, NME2, NME2P1, NMRAL1, NOL7, NONO, NOP10, NOP16, NRDC, NRDE2, NRM, NSFL1C, NSG1, NSMCE1, NT5C, NUP42, NUTF2, OAS1, OAZ2, OLFM2, ORC4, ORMDL1,
OS9, OSBPL8, OSGEP, OST4, OSTF1, OXLD1, P4HB, PABPC1L, PADI4, PAIP2, PARL, PBDC1, PCBD1, PDCD1, PDCD5, PDK2, PDLIM1, PDLIM5, PEBP1, PET100, PEX16, PF4, PF4V1, PFDN1, PFDN2,
PGLS, PGRMC1, PHB1, PHF1, PHF20, PHPT1, PIGO, PIH1D1, PKN2, PLAGL1, PLD4, PLEKHF1, PLIN3, PLSCR3, POLD4, POLDIP3, POLR1F, POLR1H, POLR2G, POLR2J, POLR2J2, POLR2J3, POMP, POP4, PPCDC,
PPHLN1, PPM1F, PPM1G, PPME1, PPOX, PPP1R10, PPP1R18, PPP2R5B, PPP6C, PPP6R1, PRCC, PRCP, PRDX1, PREB, PRKAG1, PRKCQ, PRMT1, PRRG4, PRSS23, PRTN3, PSD4, PSMA2, PSMA4, PSMA5, PSMA6,
PSMA7, PSMB1, PSMB10, PSMB5, PSMB6, PSMB9, PSMC2, PSMC4, PSME2, PSME3, PSTPIP1, PTK2B, PTPMT1, PTPN6, PXN, PYCR2, PYM1, QDPR, R3HCC1, RAB11A, RAB14, RAB18, RAB1B, RAB1C, RAB24,
RAB29, RAB3A, RAB3D, RAB5C, RABGAP1L, RAC1, RAD23A, RAN, RANGRF, RAP1B, RAP1BL, RASAL3, RASSF4, RB1CC1, RBCK1, RBM34, RBM4, RBM42, RBMX2, REEP4, RELA, RER1, RESF1, RGS3, RHBDD2,
RHOG, RIPOR2, RNASE2, RNASE3, RNASET2, RNF114, RNF130, RNF141, RNF167, RNF31, RNF7, ROMO1, RP9, RPA2, RPA3, RPL18, RPL19, RPL27, RPL37A, RPL37AP8, RPN2, RPP21, RPS19, RPS2, RPS26,
RPS26P11, RPS4X, RPS6KB2, RRM2, RSRP1, RSU1, RTRAF, RUBCNL, RUSC1, S100A11, S100A6, SAP30BP, SARAF, SAT2, SATB1, SCAND1, SCLT1, SCML4, SCO2, SCRN2, SCYL1, SDF2, SDF2L1, SDF4, SDR39U1,
SEC11A, SEC62, SECTM1, SELENOM, SELENOW, SELL, SEMA4A, SEPTIN6, SERINC3, SERPINA1, SERPINB1, SERPINB6, SERTAD1, SFT2D1, SFXN3, SGTA, SH2D1B, SH3BP1, SHISA5, SHMT2, SIGIRR, SIRPB1, SIRPG, SIRT2, SKAP1,
SKAP2, SLA2, SLC16A5, SLC25A45, SLC35C1, SLC39A3, SLC44A2, SLC46A3, SLC7A6, SLPI, SMAGP, SMAP1, SMARCC2, SMDT1, SMG9, SMIM1, SMIM20, SMIM7, SNAP29, SNAPC5, SNRNP27, SNRPB, SNRPC, SNRPD3, SNU13,
SNX4, SORBS3, SOX4, SP110, SPARC, SPATC1L, SPDYE4, SPI1, SPOP, SRA1, SREK1IP1, SRP14, SRP19, SRP72, SRPK1, SRPRA, SRRM1, SSH2, SSNA1, SSR2, SSR4, STAT2, STAT6, STEAP4, STING1,
STK10, STN1, STT3A, STX5, STYXL1, SUMF2, SUMO1, SUMO2, SUPT5H, SURF4, SUSD3, SYK, SYNRG, SYVN1, TAF12, TBC1D10C, TBC1D22A, TBC1D7, TBCB, TBCC, TBXAS1, TCEA2, TCF25, TCF4, TECR,
TESPA1, TFIP11, TGIF1, THAP7, TIMM13, TIMM17B, TIMP1, TKT, TLE3, TLR9, TM9SF1, TMBIM1, TMBIM4, TMBIM6, TMC4, TMC6, TMED4, TMEM106C, TMEM107, TMEM120A, TMEM127, TMEM147, TMEM14A, TMEM14B, TMEM14C,
TMEM14DP, TMEM14EP, TMEM175, TMEM223, TMEM45B, TMEM59, TMEM60, TMEM71, TMEM9, TMEM91, TNFAIP8, TNFRSF10A, TNFRSF10B, TNFRSF10C, TNFRSF10D, TNFRSF17, TNFRSF1A, TPD52L2, TPM2, TPRKB, TPST1, TRAF3IP3, TREM1, TREML1, TREML2,
TRIB2, TRIM13, TRIM21, TRIM62, TRMT112, TRMT9B, TSACC, TSEN34, TSLIG1, TSPAN14, TST, TSTD1, TUBA4A, TXN2, TYROBP, UBALD1, UBALD2, UBE2D1, UBE2I, UBE2L3, UBE2L5, UBE2N, UBE2NL, UBL5, ULK4,
UPF2, UQCR10, UQCRFS1, UQCRFS1P1, UQCRQ, URM1, USE1, USP39, USP4, UTP6, VAMP2, VEGFB, VMA22, VPS28, VRK3, WASF2, WBP2, WBP4, XKR8, XPNPEP1, YIPF4, YJU2B, YPEL5, YY1AP1, ZC3H15,
ZFAND6, ZFP36L1, ZNF169, ZNF24, ZNF32, ZNF592, ZNF706, ZSWIM7, ZYX
